Organism: Mus musculus
Source: Mouse Genome Informatics, Mammalian Phenotype annotations of single-gene genotypes

Genes whose perturbation gives this phenotype (6):
- Tecta (tectorin alpha): Tecta<tm1.1Ogha>/Tecta<tm1.1Ogha> PMID:20142329
- Pdzd7 (PDZ domain containing 7): Pdzd7<tm1a(EUCOMM)Wtsi>/Pdzd7<tm1a(EUCOMM)Wtsi> PMID:24334608
- Clrn1 (clarin 1): Clrn1<tm1.1Kuna>/Clrn1<tm1.1Kuna> PMID:22787034
- Thrb (thyroid hormone receptor beta): Thrb<tm1Df>/Thrb<tm1Df> PMID:19244534
- Slc26a5 (solute carrier family 26, member 5): Slc26a5<tm1Jnz>/Slc26a5<tm1Jnz> PMID:15319415
- Otos (otospiralin): Otos<tm1Cham>/Otos<tm1Cham> PMID:15632083

Phenotype: decreased cochlear microphonics
reduction of the bioelectric potentials produced by the hair cells of the organ of Corti in response to sound
Identifier: MP:0004414
Synonyms: decreased cochlear potential; reduced cochlear microphonics; reduced cochlear potential
Parent terms: is a abnormal cochlear microphonics
